Organism: Homo sapiens
Source: Enrichr library DisGeNET
Set type: genes associated with a disease
Resource: https://www.disgenet.org

Genes (109):
ABAT, ABCC8, ABCD4, ACADL, ACADM, ACADS, ACADSB, ACADVL, ALDOB, AMT, ASL, ASPA, ASS1, ATG5, ATG7, AVP, BCKDHA, BCKDHB, BOLA3, BTD, CA5A, CACNA1A, CPS1, CPT1A, CPT2,
CYP24A1, DBT, DCAF7, DLD, DPYD, DPYS, EIF2B1, EIF2B2, EIF2B3, EIF2B4, EIF2B5, FBP1, FOXRED1, GCH1, GCSH, GK, GLDC, HADH, HAMP, HJV, HLCS, HNF1A, HNF4A, IL1B, IVD,
KCNJ11, KCNMA1, LEP, LMBRD1, LYRM7, MCCC1, MCCC2, MMAA, MMAB, MMACHC, MMADHC, MMUT, MRPS16, MTRR, NAGS, NDUFA1, NDUFA11, NDUFAF1, NDUFAF2, NDUFAF3, NDUFAF4, NDUFAF5, NDUFB3, NDUFB9, NDUFS1,
NDUFS2, NDUFS3, NDUFS4, NDUFS6, NDUFV1, NDUFV2, NFU1, NUBPL, OTC, PAX8, PCCA, PCCB, PDHA1, POLG, RMND1, SIK1, SLAMF1, SLC19A2, SLC22A5, SLC25A15, SLC25A19, SLC25A20, SLC25A22, SLC2A1, SLC39A4,
SLC4A1, SLC5A5, SYNE1, TCN2, TH, TIMMDC1, TMEM126B, UCP2, USP18

Gene set: Lethargy
